# L-Asparagine

Organism: Homo sapiens
Source: Harmonizome dataset DrugBank Drug Targets
Set type: drug
Association: protein-drug associations by manual literature curation
Measurement: association by literature curation

An optically active form of asparagine having L-configuration. (Chemical Entities of Biological Interest Ontology, CHEBI_17196)

Genes (7):
ASNS ASRGL1 NARS1 NARS2 SLC16A10 SLC1A5 SLC38A3

Link: http://www.drugbank.ca/drugs/DB00174
